Ctenomys haigi: curated Gene Ontology annotations
Source: UniProt-GOA
Evidence codes: ISS sequence or structural similarity

mitochondrial inner membrane (cellular component, GO:0005743)
- MT-CYB (Cytochrome b): located in, ISS
